# positive regulation of cell communication

Organism: Bos taurus
Source: Gene Ontology annotations
Aspect: biological process
Further genes annotated only to more specific terms: 957
Evidence codes: IEA electronic annotation

Any process that increases the frequency, rate or extent of cell communication. Cell communication is the process that mediates interactions between a cell and its surroundings. Encompasses interactions such as signaling or attachment between one cell and another cell, between a cell and an extracellular matrix, or between a cell and any other aspect of its environment.

Genes annotated directly: involved in, IEA (4):
- FGFR4 (fibroblast growth factor receptor 4)
- ERBB4 (erb-b2 receptor tyrosine kinase 4)
- CARTPT (CART prepropeptide)
- HTR6 (5-hydroxytryptamine receptor 6)

Identifier: GO:0010647
Parent terms: is a regulation of cell communication; is a positive regulation of cellular process
Regulates: positively regulates cell communication
Child terms with annotated genes: positive regulation of signal transduction (881); positive regulation of hormone secretion (49); positive regulation of synaptic transmission (52); positive regulation of transmission of nerve impulse (4); positive regulation of Wnt protein secretion (1)
